Gene list: lmtk2
Organism: Homo sapiens
Source: Harmonizome dataset GeneRIF Biological Term Annotations
Set type: biological term
Association: gene-biological term associations from literature-supported statements describing functions of genes
Measurement: association by literature curation
lemur tyrosine kinase 2. The protein encoded by this gene belongs to the protein kinase superfamily and the protein tyrosine kinase family. It contains N-terminal transmembrane helices and a long C-terminal cytoplasmic tail with serine/threonine/tyrosine kinase activity. This protein interacts with several other proteins, such as Inhibitor-2 (Inh2), protein phosphatase-1 (PP1C), p35, and myosin VI. It phosporylates other proteins, and is itself also phosporylated when interacting with cyclin-dependent kinase 5 (cdk5)/p35 complex. This protein involves in nerve growth factor (NGF)-TrkA signalling, and also plays a critical role in endosomal membrane trafficking. Mouse studies suggested an essential role of this protein in spermatogenesis. [provided by RefSeq, Oct 2009] (NCBI Entrez Gene Database, 22853)

Genes (7):
KLK3, VEGFA, DAB2, CFTR, LMTK2, MYO6, GIPC1
